NTAN1 (Homo sapiens): relations recorded in curated interaction databases

NTAN1 interacts with ATE1 (BioGRID) [PMID 32366662]; CCNA2 (BioGRID) [PMID 26344197]; DDX39A (BioGRID) [PMID 32393512]; MAP4K5 (BioGRID) [PMID 35831314]; MEOX2 (BioGRID) [PMID 32296183]; MGAT5B (BioGRID) [PMID 33961781]; NTAQ1 (BioGRID) [PMID 32366662]; PLAA (BioGRID) [PMID 35831314]; RIPK1 (IntAct/BioGRID) [PMID 26186194, 28514442, 33961781]; UBR1 (BioGRID) [PMID 32366662]; UBR2 (BioGRID) [PMID 32366662]; WDR5 (BioGRID) [PMID 33022573].